Organism: Homo sapiens
Source: Enrichr library BioPlex 2017
Set type: proteins that physically interact with the named protein or belong to its complex
Resource: http://bioplex.hms.harvard.edu/

Genes (12):
MRPL28, MRPL4, RPS8, MRPL50, MRPS30, MRPL10, MRPL47, MRPL42, MRPL41, MRPL12, ZC3HAV1, RPL13

Set: GADD45GIP1
